Central areolar choroidal sclerosis
Homo sapiens, DisGeNET, all sources

UMLS: C1536451
Class: Disease or Syndrome

Score 0.3 or more (3):
GUCY2D, PRPH2, GUCA1A

Score below 0.1, mostly text-mined (7):
- TST (thiosulfate sulfurtransferase)
- PRPH (peripherin)
- GUCY2D (guanylate cyclase 2D, retinal)
- PLXNA2 (plexin A2)
- TIMP3 (TIMP metallopeptidase inhibitor 3)
- TP53 (tumor protein p53)
- CDHR1 (cadherin related family member 1)
